# gamma-aminobutyric acid signaling pathway (GO:0007214)

Organism: Danio rerio
Source: FishEnrichr library GO Biological Process 2018
Set type: genes annotated to a Gene Ontology biological process

Genes (14):
celsr3, gabrg2, gnai2b, si:dkey-247m21, gabra2a, htr4, gabra1, gabra6b, gabra6a, gabrg1, gnai2a, gabra5, gabra4, gabra3
